Organism: Rattus norvegicus
Source: Reactome, Enrichment Map gene sets
Note: members projected from human orthologs

Genes (24):
Atp2a1, Atp2a2, Atp2a3, Atp2b1, Atp2b2, Atp2b3, Atp2b4, Calm3, Itpr1, Itpr2, Itpr3, P2rx1, P2rx2, P2rx3, P2rx4, P2rx5, P2rx6, P2rx7, Slc8a1, Slc8a2, Slc8a3, Sri, Trpc3, Trpc7

Pathway: Platelet calcium homeostasis
Identifier: R-RNO-418360.1
